Batf3 (basic leucine zipper transcription factor, ATF-like 3)
Mus musculus, TransmiR v3, ChIP-seq

Level 1: binding at a predicted promoter (41):
- mmu-mir-146a
- mmu-mir-101c
- mmu-mir-15a
- mmu-mir-155
- mmu-mir-1942
- mmu-mir-6386
- mmu-mir-326
- mmu-mir-6996
- mmu-mir-7031
- mmu-mir-150
- mmu-mir-7079
- mmu-mir-664
- mmu-mir-5106
- mmu-mir-5130
- mmu-mir-6928
- mmu-mir-151
- mmu-mir-187
- mmu-mir-7683
- mmu-mir-7041
- mmu-mir-3086
- mmu-mir-5625
- mmu-mir-692-3
- mmu-mir-3473d
- mmu-mir-26a-2
- mmu-mir-16-1
- mmu-mir-6398
- mmu-mir-1900
- mmu-mir-7087
- mmu-mir-7216
- mmu-mir-8120
- mmu-mir-6957
- mmu-mir-6920
- mmu-mir-1668
- mmu-mir-3084-1
- mmu-mir-3100
- mmu-mir-12196
- mmu-mir-3084-2
- mmu-mir-546
- mmu-mir-1927
- mmu-mir-3473e
- mmu-mir-7659

Level 2: binding at a promoter supported by high-throughput data (7):
mmu-mir-130b, mmu-mir-21a, mmu-mir-874, mmu-mir-29a, mmu-mir-29b-1, mmu-mir-6241, mmu-mir-301b
